Organism: Homo sapiens
Source: Enrichr library Rummagene signatures
Set type: gene sets mined from supplementary tables of open-access papers
Resource: https://rummagene.com/

Labelled up (161):
POLR1B, ILK, YPEL2, KAT8, STXBP5L, KYAT1, RNF168, TMEM65, SLC25A29, RAB2B, NUDT4, TRHDE, PLIN2, RAB11B, PIGG, ZKSCAN4, FXN, CSRP1, NSMCE2, ARHGEF11, SIX3, CNOT4, NCOR1, PLAGL1, PCNA,
LCMT1, NSUN4, GAPDHS, SPAG1, RARB, RGS20, RBMX, PICALM, VEZT, CLK1, PEPD, FUT8, NIPSNAP1, PTPRN2, H2BC5, DOCK2, EXOC5, PRELID2, TRDMT1, GFOD1, FBXL18, ASNSD1, HNRNPCL4, HPGD, HLA-DQA2,
PISD, DHRS13, SPIDR, EPHX4, ONECUT3, HBS1L, UNC13C, CCNT2, ALDH4A1, DNAAF4, CD226, H3C13, TCF7L1, RFFL, ZBTB5, DUSP6, BARD1, CHD9, ZIC3, HELZ, PTPN3, RPL24, PDE4B, DCC, RPL34,
PI4K2B, RPSA2, GTF2B, RAB11A, TOR1AIP1, STEAP4, ATP6V1E1, HLA-DQA1, ACBD6, ZEB2, EMC1, GOLPH3, HEG1, UNG, PSMA6, TUBB2A, FXR2, CD48, CYB5D2, DDX17, GET1, H3C14, INTS2, NLGN1, CREB3L1,
AARSD1, CHAF1B, TXN2, KCNT2, ATP5MG, CCNQ, ATF3, ATP5MGL, WDR18, MC5R, HNRNPCL1, CHRM5, NFATC2IP, CTDSPL2, RNPS1, ARNT, SLC2A2, ESRP2, HNRNPC, RGS13, STAG2, ZKSCAN3, HSPH1, TMEM119, MLPH,
FBXO43, CHAC1, SHROOM3, UBXN7, CDCA8, BRIP1, RPSA, MSANTD3-TMEFF1, PTGES3L-AARSD1, PTPN4, WDR5, MIPEP, ALK, OAS3, POU6F2, AASS, TBX3, RASSF5, AKAP12, FBXO4, GLYCTK, CYP1A1, HNRNPCL2, SLC1A2, YBX3,
GORAB, SNTB1, SAMD13, HK1, KCTD7, H3C15, FRMD6, MCM7, ACP2, TMEFF1, NCKAP5

Set: PMC8755441-mmc3.xlsx-IRF1-UP-chip
Study: PMC8755441
